auditory behavior
Sus scrofa, Gene Ontology annotations

The behavior of an organism in response to a sound.

Identifier: GO:0031223
Synonyms: auditory behaviour; behavioral response to sound; behavioural response to sound
Parent terms: is a mechanosensory behavior; part of response to auditory stimulus
Child terms with annotated genes: vocal learning (3)
Aspect: biological process
Evidence codes: IEA electronic annotation

Genes annotated directly (2):
- TIFAB (TIFA inhibitor): involved in, IEA
- NEUROG1 (neurogenin 1): involved in, IEA

Further genes annotated to more specific terms (3):
NRXN1, HTT, STRA6
